# abnormal Raphe nucleus morphology

Organism: Mus musculus
Source: Mouse Genome Informatics, Mammalian Phenotype annotations of single-gene genotypes

any structural anomaly of the subgroup of the reticular nuclei of the brain stem that are located in and along the median plane of the medulla oblongata, pons, and mesencephalon that include neurons that synthesize serotonin and extend ascending fibers to parts of the limbic system and descending fibers to other brain stem nuclei, the medulla oblongata, and the pons

Genes whose perturbation gives this phenotype (1):
- Taok1 (TAO kinase 1): Taok1<em1Bcgen>/Taok1<+> PMID:37656623

Identifier: MP:0004861
Synonyms: abnormal median column reticular nuclei; abnormal Raphe nuclei
Parent terms: is a abnormal brainstem morphology
